# troponin C binding

Organism: Sus scrofa
Source: Gene Ontology annotations
Aspect: molecular function
Evidence codes: IBA biological aspect of ancestor; IEA electronic annotation

Binding to troponin C, the calcium-binding subunit of the troponin complex.

Genes annotated directly (3):
- TNNT3 (troponin T3, fast skeletal type): enables, IEA
- TNNI3 (troponin I3, cardiac type): enables, IBA; IEA
- TNNT2 (troponin T2, cardiac type): enables, IBA; IEA

Identifier: GO:0030172
Parent terms: is a cytoskeletal protein binding
